Organism: Homo sapiens
Source: Enrichr library PheWeb 2019
Set type: genes mapped to variants associated with a trait
Resource: http://pheweb.sph.umich.edu/

Genes (23):
CDKN1A, CFAP418, CPNE5, CRYL1, GJB6, IDH2, KCNH8, MBP, MTAP, NALCN, PARVB, PRIM2, PTPRO, RAB44, RERG, RPS6KA1, SAMM50, SATB1, SGCG, TLE1, TLE4, UGT3A1, YIPF7

Gene list: Graves' disease
